Organism: Homo sapiens
Source: Harmonizome dataset DisGeNET Gene-Disease Associations
Set type: disease
Association: gene-disease associations curated from genetic association studies
Measurement: genetic association by data aggregation from genome-wide association and other genetic association studies

Genes (32):
- AQP1 (aquaporin 1 (Colton blood group))
- BAP1 (BRCA1 associated deubiquitinase 1)
- BPNT2 (3'(2'), 5'-bisphosphate nucleotidase 2)
- CALB2 (calbindin 2)
- CDKN2A (cyclin dependent kinase inhibitor 2A)
- CEACAM5 (CEA cell adhesion molecule 5)
- CLDN15 (claudin 15)
- CLDN4 (claudin 4)
- DAB2 (DAB adaptor protein 2)
- DES (desmin)
- EFEMP2 (EGF-like fibulin extracellular matrix protein 2)
- ETFA (electron transfer flavoprotein subunit alpha)
- GPC1 (glypican 1)
- HSPG2 (heparan sulfate proteoglycan 2)
- IGF2BP3 (insulin like growth factor 2 mRNA binding protein 3)
- IMP3 (IMP U3 small nucleolar ribonucleoprotein 3)
- ITLN1 (intelectin 1)
- MCAM (melanoma cell adhesion molecule)
- MMP2 (matrix metallopeptidase 2)
- MSLN (mesothelin)
- MUC1 (mucin 1, cell surface associated)
- MUC21 (mucin 21, cell surface associated)
- MUC4 (mucin 4, cell surface associated)
- NKX2-1 (NK2 homeobox 1)
- PAX8 (paired box 8)
- SLC2A1 (solute carrier family 2 member 1)
- SPPL2A (signal peptide peptidase like 2A)
- TRIP6 (thyroid hormone receptor interactor 6)
- VCAN (versican)
- VHL (von Hippel-Lindau tumor suppressor)
- VSIR (V-set immunoregulatory receptor)
- WT1 (WT1 transcription factor)

Gene set: Epithelioid Mesothelioma, Malignant
Link: https://www.disgenet.org/browser/0/1/0/C0862312
